positive regulation of chromosome separation
Drosophila melanogaster, Gene Ontology annotations

Any process that activates or increases the frequency, rate or extent of chromosome separation.

Identifier: GO:1905820
Synonyms: up regulation of chromosome separation; up-regulation of chromosome separation; upregulation of chromosome separation
Parent terms: is a positive regulation of cell cycle process; is a regulation of chromosome separation
Regulates: positively regulates chromosome separation
Child terms with annotated genes: positive regulation of mitotic sister chromatid separation (9)
Aspect: biological process
Evidence codes: NAS non-traceable author statement

Genes annotated directly (7):
- barr (barren): involved in, NAS PMID:34669718
- Cap-D2 (CAP-D2 condensin subunit): involved in, NAS PMID:34669718
- Cap-D3 (Chromosome associated protein D3): involved in, NAS PMID:34669718
- Cap-G (Chromosome associated protein G): involved in, NAS PMID:34669718
- Cap-H2 (Chromosome associated protein H2): involved in, NAS PMID:34669718
- glu (gluon): involved in, NAS PMID:34669718
- SMC2 (Structural maintenance of chromosomes 2): involved in, NAS PMID:34669718

Complexes and other annotated entities (2):
- Condensin I complex: involved in, NAS PMID:34669718
- Condensin II complex: involved in, NAS PMID:34669718

Further genes annotated to more specific terms (9):
APC7, Cdc16, Cdc23, ida, Invadolysin, Lis-1, lmgA, sgg, vih
